Organism: Homo sapiens
Source: miEAA, NPInter precursor

microRNAs (2):
hsa-mir-206, hsa-mir-320a

microRNA set: FAM219B
